Organism: Homo sapiens
Source: ChEA3 tissue library, innate immunity
Content: genes co-expressed with the factor in samples of this tissue

Co-expressed genes (300):
MLPH RBP4 CORO6 CORO2A HES2 ESYT1 CES1 P2RY1 SLC47A1 RAB42 AOC3 SNTB1 LINC02693 ACOT4 PCOLCE2 ACO1 KLHL6 FMNL2 SLC4A11 AKR1B1 OR1L8 CYP27A1 GPA33 ERGIC1 MME
PRCD AC240274.1 OPN3 FGD5 FKBP5 FECH SOAT1 RMDN3 RP11-611L7.2 SLC31A1 C1QB ZNF589 PFN1P6 DDI2 EPAS1 ADTRP ACAT1 SERPING1 HOXB6 SLC1A5 CNNM4 VAT1 TMEM63A ACOT1 ICMT
AP000322.53 CH507-396I9.3 SLC1A7 NCEH1 ACOT2 NBPF1 RETSAT AGPS KIF16B ALDH9A1 DENND4C PCK2 CD46 LTA4H CYB5A CPM OSBPL1A ABCG2 RGL3 RP1-206D15.5 OSBPL11 CHDH ENTPD5 PDCD6IP GPX3
SFTPC FAM3B TBC1D2 ARHGEF34P TFRC SEL1L RNPEP CHD1L KCNMA1 IQSEC3 SAA1 CYGB SETD7 ALDH2 PCYT2 TEX2 CNDP2 SCCPDH ADIPOR2 PLIN2 ACOX1 PLEKHB2 MSR1 ALDH3A2 SLC6A6
HADHB STS IDE OR2A9P AKR1C3 RALBP1 GDE1 CARD14 PLPP3 CTAGE4 FAM89A EIF4EBP2 SLC71A2 TMEM38B ACER2 FCHO2 UBE3C CORO1C THEM6 PARP4 ZBTB7C TRIM65 KB-226F1.5 WASHC5 RP11-46I8.4
AKR1C2 SPRING1 OR7E115P SLFN11 KLHL29 ARHGEF5 CPT1A MADD PRDM4 KLHL10 ADAT1 PEBP1 F11R ACOT6 DHX29 EPHX1 CLIP4 CCDC121 PIERCE2 PPFIA1 IPO7 RAB11FIP1 DOCK11 TIGD2 NAGLU
SIDT2 LGALS3BP SACM1L TMEM230 LPCAT3 ECHDC1 ALX3 MPZL2 PAN2 MTPN KAZALD1 GLDN FZD8 ALOX5 ANAPC7 CLDN7 ABCB10 TGOLN2 NARS2 ZBTB9 SLC29A1 CTD-2331H12.5 BHLHE41 TOM1L2 ATMIN
ARSD RHOD VN1R83P AGGF1P2 PGD PPP1CC FAM120A AMFR SMYD2 ABHD4 SUMO2P19 USO1 ANOS1 MIPEP PIK3IP1 CUL2 MGST1 FOCAD NUPR1 NSF RMND1 SLC38A12 ACSS2 GSR PCCB
NMT1 MBLAC2 RP11-62H7.2 IDH1 MARCO SLC25A30 BTBD1 CCPG1 PPARG IMMT TUBGCP5 MSH4 CD164 CSTB MTOR TIMELESS ASAH1 MICAL1 IPO13 AC098828.3 PEX12 ASB13 TOMM40 IARS2 PDE3B
MACROH2A1 CS MOSPD1 MAN1A1 PRPF8 RP13-977J11.5 GTF2H3 ATP2A2 DGKQ GALNS ALOX15B EPRS1 ARFGEF2 ATP6V1A PRSS21 STT3B RASGEF1A NCKAP1L CDK18 PDXDC1 LOC102723475 BRI3BP MAPK1 DLST ZDHHC7
GNPTAB KIAA0513 GPR150 MOSPD2 NR1H3 NHERF1 RETREG2 RANBP9 PHLDA3 EFR3A SESN1 CAST ALAS1 CTD-2235C13.1 KDM1B TRHDE UBQLN1 WASHC4 IGLV5-52 ATP6AP1 TSPEAR CHUK VPS50 VPS35 SLC30A5
SHMT1 PDE8A OGDH NRDC MPHOSPH9 TTLL12 CRTAP LGALS3 CHPT1 TBC1D20 SLF2 HIBADH FAM149B1 ARHGEF28 FRRS1 POLR3B SNX1 HOXB7 API5 SCPEP1 COLGALT1 SLC16A8 MAPK14 SHLD2 SEPHS2

Transcription factor: TFCP2L1 (transcription factor CP2 like 1)
